GO term: DNA damage sensor activity
Species: Homo sapiens
Database: Gene Ontology annotations
Description: A molecule that recognises toxic DNA structures, for example, double-strand breaks or collapsed replication forks, and initiates a signaling response.
Identifier: GO:0140612
Synonyms: DNA damage sensing activity
Parent terms: is a molecular sensor activity
Child terms with annotated genes: ATP-dependent DNA damage sensor activity (21)
Aspect: molecular function
Evidence codes: IBA biological aspect of ancestor; IDA direct assay; ISS sequence or structural similarity; NAS non-traceable author statement; TAS traceable author statement

Genes annotated directly (5):
- UHRF1 (ubiquitin like with PHD and ring finger domains 1): enables, TAS PMID:33939809
- XPC (XPC complex subunit, DNA damage recognition and repair factor): enables, IDA PMID:10873465; IDA PMID:19941824; IBA; ISS (part of nucleotide-excision repair; occurs in chromatin) PMID:33937266
- AUNIP (aurora kinase A and ninein interacting protein): enables, IDA PMID:29042561; IBA
- SIRT6 (sirtuin 6): enables, IDA PMID:31995034; IDA PMID:32538779
- RAD23B (RAD23 nucleotide excision repair protein B): enables, IDA PMID:19941824

Complexes and other annotated entities (3):
- MBD2/NuRD nucleosome remodeling and deacetylase complex: enables, NAS PMID:20693977
- MBD3/NuRD nucleosome remodeling and deacetylase complex: enables, NAS PMID:20693977
- XPC complex, RAD23B variant: enables, IDA PMID:11279143

Further genes annotated to more specific terms (21):
DMC1 ERCC6 MLH1 MLH3 MSH2 MSH3 MSH4 MSH5 MSH6 PMS1 PMS2 PMS2P1 PMS2P2 PMS2P3 PMS2P5 RAD51 RAD51B RAD51C RAD51D XRCC2 XRCC3
